microRNA set: MTERFD2
Species: Homo sapiens
Database: miEAA, NPInter mature

microRNAs (53):
- hsa-miR-106a-3p
- hsa-miR-106b-3p
- hsa-miR-1271-3p
- hsa-miR-129-5p
- hsa-miR-1306-3p
- hsa-miR-135b-5p
- hsa-miR-141-3p
- hsa-miR-149-3p
- hsa-miR-152-3p
- hsa-miR-155-3p
- hsa-miR-182-3p
- hsa-miR-193b-3p
- hsa-miR-200a-5p
- hsa-miR-208a-3p
- hsa-miR-208b-3p
- hsa-miR-20b-3p
- hsa-miR-216a-3p
- hsa-miR-22-3p
- hsa-miR-221-3p
- hsa-miR-296-3p
- hsa-miR-31-5p
- hsa-miR-339-5p
- hsa-miR-33a-3p
- hsa-miR-342-3p
- hsa-miR-34a-3p
- hsa-miR-34c-5p
- hsa-miR-370-3p
- hsa-miR-376a-3p
- hsa-miR-376b-3p
- hsa-miR-377-3p
- hsa-miR-378a-5p
- hsa-miR-378b
- hsa-miR-378c
- hsa-miR-378d
- hsa-miR-378e
- hsa-miR-378f
- hsa-miR-378h
- hsa-miR-378i
- hsa-miR-422a
- hsa-miR-431-5p
- hsa-miR-433-3p
- hsa-miR-499a-3p
- hsa-miR-519d-3p
- hsa-miR-520d-5p
- hsa-miR-520f-3p
- hsa-miR-526b-3p
- hsa-miR-532-3p
- hsa-miR-543
- hsa-miR-668-3p
- hsa-miR-6893-3p
- hsa-miR-9-5p
- hsa-miR-93-3p
- hsa-miR-96-5p
